Transcription factor: ZBTB49 (zinc finger and BTB domain containing 49)
Species: Homo sapiens
Database: ChEA3 tissue library, lung
Content: genes co-expressed with the factor in samples of this tissue

Co-expressed genes (300):
HSPB1P1, AC108479.2, KRTAP1-1, RP5-878I13.1, LRPAP1, TPM3P1, GAPDHP2, BSG, GAPDHP70, SCAMP3, GTF2IP23, HSP90AB4P, RCN3, CNN2P12, RP11-29H23.5, CSTF1, EEF1A1P6, GAPDHP58, TUBB8P11, FKBP1C, AC125238.2, GAPDHP67, RP11-25H11.1, GAPDHP63, ANXA2P2,
GAPDHP64, TLK1P1, RAB3A, SELENOM, POTEJ, RP11-553P9.1, GAPDHP68, SNAP23P1, BOLA2B, HNRNPA1P55, GAPDHP40, BPGM, UBA3, FGF7, MRGPRF, AC091633.2, RPL14P1, MANBAL, KRTAP2-3, RP11-490H24.5, LRRC37A5P, RPL7P59, RP11-577H5.1, RP11-178D12.2, SDR39U1,
CPZ, EEF1A1P24, RPL15P18, TPT1P2, SPATC1L, ATG12, RP11-529H22.1, ACTG1P20, FGF1, NPM1P21, HSD17B1, USP11, RPS4XP14, MED29, FAM86KP, CTC-563A5.4, RP11-439L8.2, XXBAC-BPG248L24.12, NDUFB4P1, IFI27L2, BTD, GAPDHP61, HSPA8P5, RGS4, CTA-351J1.1,
NAGLU, THAP7, STBD1, DPP3, GSTT1, MTRF1LP2, EAF1, NRSN2, ANXA2P1, RP3-417G15.1, AC009133.22, TBC1D19, UQCR10, RP11-214N16.2, RP11-16L9.1, RP11-467H10.1, MFAP4, PPP2R1B, RP11-641A6.5, CTD-2013N17.1, CASTOR2, GOT2, PEMT, PEDS1-UBE2V1, RP11-615J4.4,
GDF5, GAPDHP55, EEF1A1P17, KRTAP1-5, SHISA4, CXCL6, PRR13P3, HMGA1P8, PGDP1, PSG1, RP11-23F23.3, RP3-412A9.15, ADAM33, RNF121, CDC123, EIF4BP8, PKMP5, LGMN, STT3A, NDUFAF7, PPP1R11P1, RP11-857B24.3, MTCO1P15, HNRNPA1P58, RAB7B,
CCL11, PLEKHA4, GLYCTK, ANGPTL2, PRKCSH, HSPA8P8, IER2, TCAF1P1, PSMG2, RNASEL, SH3GL1P2, DDX6P2, PNPLA3, TUBB8P9, DDX43, AC090958.1, SEC63P1, F2RL2, TOR1A, SPON2, RP11-419M24.5, RPL4P2, CCL26, ATP5PDP1, RPS26P11,
AC037459.4, CCL7, MRPL49, CTD-2207O23.12, GTF2H1, CCL2, RP11-343B22.2, CDIP1, SMPD1, PSG10P, SLC66A1LP, WDR20, IGSF8, RAET1G, CCDC184, FMOD, CLIC4P3, ARCN1, RP11-864I4.1, TBL2, HDAC5, RABAC1, CTC-484M2.1, FTH1P3, WDR48,
BOLA2, SLC39A9, C5orf15, EPHA5, AC069368.3, PCDHGA12, PDGFRB, NCSTN, CTDSPL2, FAM117A, RPSAP63, CTC-458A3.1, RP11-365O16.5, RP11-302B13.5, EDEM2, HMGB1P48, RP11-290L1.4, RPS4XP10, CAVIN3, DCLRE1B, TAPBPL, DIRAS3, CRYAB, NPM1P37, CNPPD1,
EPDR1, PFDN2, RP11-341D18.6, COMMD3-BMI1, RAB11AP1, KB-1683C8.1, RPS15, POM121B, GLG1, DNAJA1P3, HSPBP1, PIK3R4, SHLD3, RP11-220D10.1, FTH1P10, RP11-173G21.1, PTMAP2, CTC-340A15.1, RPSAP1, TXNDC12, PTGDS, GAPDHP69, USB1, COTL1P2, MAMLD1,
TWIST2, YBX1P1, GAPDHP60, ZNF212, ZNF35, PODNL1, RBM42, NACA2, RP11-332P22.2, RP11-74E24.2, ISLR, RP11-136H13.2, AC010904.1, AC109815.2, PNKDP1, POLR3GL, CTD-2545G14.7, ZBTB45, PCDHB8, CTD-2583A14.10, XXBAC-BPG181M17.5, ATG13, UTP3, ELOVL1, SDF2,
CWC15, ALG1L9P, MYL12B, EEF1A1P16, HNRNPA3P1, CNIH2, RP11-449H3.3, FAM180A, RTN2, PUSL1, RP11-697E2.12, RP11-297L17.6, RP11-603B24.2, RP11-397G5.2, TRBV12-4, NDUFA5P10, ING2, POLD2P1, ERCC1, PLPP7, SENP8, RP1-261D10.1, HGH1, RP11-1021N1.1, PDCD2L,
HMGB1P16, RUVBL1, RPS26P3, TTC27, DPCD, NAP1L4P3, TMED9, TAB1, DCAF6, COPS7A, DPAGT1, PDHB, ABRAXAS2, ZFRP1, RP1-102E24.9, ATP6V1G2-DDX39B, YBX3P1, SRPRA, BRD7P4, TRAF6, RRAS, AGK, MTCO3P12, PABPC1L2A, SHISA5
